Organism: Homo sapiens
Source: Enrichr library Enrichr Users Contributed Lists 2020
Set type: gene lists contributed by users
Resource: https://maayanlab.cloud/Enrichr

Genes (77):
ACTR3, ADAMDEC1, AIM2, B2M, BBS1, BCL2A1, CALCOCO1, CASP4, CASP5, CCL7, CCL8, CCR1, CCR8, CD80, CDC25B, CENPN, CFAP69, CHN1, CHST11, CLEC7A, CMC2, COL6A5, CRY2, CTLA4, CTSC,
CTSL, CTSV, CXCL10, CXCL11, DRC3, EGFL6, EPSTI1, FLVCR2, FPR2, FPR3, GBP1, GBP2, GBP3, GBP5, GCH1, GZMB, GZMH, HK3, ICOS, IDO1, IGF2BP3, IL10, IL2RA, IL4I1, KYNU,
LAG3, LRP8, MMP1, MMP9, MTFR2, NPL, NUP93, ORC6, P2RY6, PDCD1LG2, PSMD14, PSMD7, RAP2B, RRM2, S100A8, SEMA7A, SHCBP1, SLAMF8, STAT1, TAP1, TAP2, TMEM150B, TNFRSF9, TNFSF13B, TNIP3,
VCAM1, XIRP1

Set: 77 related gene to TDO2
